Organism: Homo sapiens
Source: MSigDB 2026.2.Hs, GO biological process

Members (55):
- GABRD (gamma-aminobutyric acid type A receptor subunit delta)
- NRXN1 (neurexin 1)
- NPY5R (neuropeptide Y receptor Y5)
- USP46 (ubiquitin specific peptidase 46)
- NPS (neuropeptide S)
- PNOC (prepronociceptin)
- GABRR1 (gamma-aminobutyric acid type A receptor subunit rho1)
- CRHR1 (corticotropin releasing hormone receptor 1)
- CLN3 (CLN3 lysosomal/endosomal transmembrane protein, battenin)
- PLCL2 (phospholipase C like 2)
- KCNK2 (potassium two pore domain channel subfamily K member 2)
- GABBR1 (gamma-aminobutyric acid type B receptor subunit 1)
- GABRG1 (gamma-aminobutyric acid type A receptor subunit gamma1)
- CNTNAP4 (contactin associated protein family member 4)
- GABRB3 (gamma-aminobutyric acid type A receptor subunit beta3)
- VPS54 (VPS54 subunit of GARP complex)
- SLC38A1 (solute carrier family 38 member 1)
- NALCN (sodium leak channel, non-selective)
- NPAS4 (neuronal PAS domain protein 4)
- PLCL1 (phospholipase C like 1 (inactive))
- ZDHHC3 (zDHHC palmitoyltransferase 3)
- MDGA1 (MAM domain containing glycosylphosphatidylinositol anchor 1)
- NLGN1 (neuroligin 1)
- NLGN2 (neuroligin 2)
- SYN3 (synapsin III)
- ZDHHC12 (zDHHC palmitoyltransferase 12)
- GABRB2 (gamma-aminobutyric acid type A receptor subunit beta2)
- EZH2 (enhancer of zeste 2 polycomb repressive complex 2 subunit)
- GABRA2 (gamma-aminobutyric acid type A receptor subunit alpha2)
- GABRA4 (gamma-aminobutyric acid type A receptor subunit alpha4)
- KIF5B (kinesin family member 5B)
- GABRP (gamma-aminobutyric acid type A receptor subunit pi)
- BEST1 (bestrophin 1)
- ADRA1A (adrenoceptor alpha 1A)
- HAPLN4 (hyaluronan and proteoglycan link protein 4)
- GABRA1 (gamma-aminobutyric acid type A receptor subunit alpha1)
- GABBR2 (gamma-aminobutyric acid type B receptor subunit 2)
- GABRR3 (gamma-aminobutyric acid type A receptor subunit rho3)
- HAP1 (huntingtin associated protein 1)
- GABRE (gamma-aminobutyric acid type A receptor subunit epsilon)
- GABRB1 (gamma-aminobutyric acid type A receptor subunit beta1)
- GABRQ (gamma-aminobutyric acid type A receptor subunit theta)
- GABRG3 (gamma-aminobutyric acid type A receptor subunit gamma3)
- DRD2 (dopamine receptor D2)
- TACR1 (tachykinin receptor 1)
- CNR2 (cannabinoid receptor 2)
- GABRA3 (gamma-aminobutyric acid type A receptor subunit alpha3)
- ADORA1 (adenosine A1 receptor)
- BAIAP3 (BAI1 associated protein 3)
- GABRA5 (gamma-aminobutyric acid type A receptor subunit alpha5)
- STXBP1 (syntaxin binding protein 1)
- GABRG2 (gamma-aminobutyric acid type A receptor subunit gamma2)
- TAC1 (tachykinin precursor 1)
- GABRR2 (gamma-aminobutyric acid type A receptor subunit rho2)
- GABRA6 (gamma-aminobutyric acid type A receptor subunit alpha6)

Gene list: GOBP_SYNAPTIC_TRANSMISSION_GABAERGIC
synaptic transmission, GABAergic
Exact source: GO:0051932
